Phenotype: decreased level of amino acid import gene mRNA during vegetative growth
Species: Schizosaccharomyces pombe
Database: PomBase single-locus phenotype annotations
Description: A cell phenotype observed in the vegetative growth phase of the life cycle in which the amount of one or more amino acid import RNAs measured in a cell is lower than normal (i.e. lower than observed in wild-type cells). Amino acid import RNAs are transcribed from genes whose products are involved in amino acid import into the cell or an organelle.
Identifier: FYPO:0004714
Synonyms: decreased level of amino acid import gene RNA during vegetative growth; decreased level of amino acid import gene transcripts during vegetative growth; reduced level of amino acid import gene mRNA during vegetative growth
Parent terms: is a decreased RNA level during vegetative growth

Genes whose perturbation gives this phenotype (1):
- zrt1 (high-affinity Zn(2+) transporter Zrt1): zrt1-W141->stop (partial_amino_acid_deletion, Not assayed or wild type, transcript expression level) PMID:18203864
